Organism: Homo sapiens
Source: DSigDB
Evidence: kinase inhibitor profiling, MRC panel

Targets (101):
- PAK2 (p21 (RAC1) activated kinase 2): 11.0% of control activity at 1.00uM; 4.0% of control activity at 10.00uM
- IKBKE (inhibitor of nuclear factor kappa B kinase subunit epsilon): 2.0% of control activity at 1.00uM; 2.0% of control activity at 10.00uM
- EPHA2 (EPH receptor A2): 8.0% of control activity at 10.00uM
- CLK2 (CDC like kinase 2): 2.0% of control activity at 1.00uM; 3.0% of control activity at 10.00uM
- MAPKAPK2 (MAPK activated protein kinase 2): 4.0% of control activity at 0.10uM; 2.0% of control activity at 1.00uM; 0.0% of control activity at 10.00uM
- TBK1 (TANK binding kinase 1): 12.0% of control activity at 0.10uM; 3.0% of control activity at 1.00uM; 11.0% of control activity at 10.00uM
- CAMK1 (calcium/calmodulin dependent protein kinase I): 15.0% of control activity at 1.00uM; 3.0% of control activity at 10.00uM
- IGF1R (insulin like growth factor 1 receptor): 3.0% of control activity at 1.00uM; 0.0% of control activity at 10.00uM
- MYLK (myosin light chain kinase): 4.0% of control activity at 1.00uM; 12.0% of control activity at 10.00uM
- STK26 (serine/threonine kinase 26): 9.0% of control activity at 1.00uM; 14.0% of control activity at 10.00uM
- MAP2K1 (mitogen-activated protein kinase kinase 1): 1.0% of control activity at 0.10uM; 0.0% of control activity at 1.00uM; 1.0% of control activity at 10.00uM
- EIF2AK3 (eukaryotic translation initiation factor 2 alpha kinase 3): 15.0% of control activity at 10.00uM
- MAP3K5 (mitogen-activated protein kinase kinase kinase 5): 6.0% of control activity at 10.00uM
- PIM2 (Pim-2 proto-oncogene, serine/threonine kinase): 12.0% of control activity at 1.00uM; 2.0% of control activity at 10.00uM
- MAP4K2 (mitogen-activated protein kinase kinase kinase kinase 2): 4.0% of control activity at 1.00uM; 3.0% of control activity at 10.00uM
- FGFR1 (fibroblast growth factor receptor 1): 6.0% of control activity at 1.00uM; 3.0% of control activity at 10.00uM
- MAP3K9 (mitogen-activated protein kinase kinase kinase 9): 15.0% of control activity at 10.00uM
- DYRK3 (dual specificity tyrosine phosphorylation regulated kinase 3): 7.0% of control activity at 0.10uM; 1.0% of control activity at 1.00uM; 4.0% of control activity at 10.00uM
- PRKACA (protein kinase cAMP-activated catalytic subunit alpha): 3.0% of control activity at 1.00uM; 2.0% of control activity at 10.00uM
- PRKCA (protein kinase C alpha): 5.0% of control activity at 1.00uM
- PHKA2 (phosphorylase kinase regulatory subunit alpha 2): 0.0% of control activity at 0.10uM; 1.0% of control activity at 1.00uM; 5.0% of control activity at 10.00uM
- MAP3K1 (mitogen-activated protein kinase kinase kinase 1): 2.0% of control activity at 1.00uM
- PIM1 (Pim-1 proto-oncogene, serine/threonine kinase): 2.0% of control activity at 1.00uM; 5.0% of control activity at 10.00uM
- MELK (maternal embryonic leucine zipper kinase): 5.0% of control activity at 0.10uM; 5.0% of control activity at 1.00uM; 9.0% of control activity at 10.00uM
- PRKD1 (protein kinase D1): 4.0% of control activity at 0.10uM; 15.0% of control activity at 1.00uM; 8.0% of control activity at 10.00uM
- MAP3K11 (mitogen-activated protein kinase kinase kinase 11): 3.0% of control activity at 1.00uM; 11.0% of control activity at 10.00uM
- PIM3 (Pim-3 proto-oncogene, serine/threonine kinase): 3.0% of control activity at 0.10uM; 5.0% of control activity at 1.00uM; 2.0% of control activity at 10.00uM
- BRSK1 (BR serine/threonine kinase 1): 11.0% of control activity at 1.00uM; 5.0% of control activity at 10.00uM
- ZAP70 (zeta chain of T cell receptor associated protein kinase 70): 6.0% of control activity at 10.00uM
- BTK (Bruton tyrosine kinase): 8.0% of control activity at 0.10uM; 4.0% of control activity at 1.00uM
- MAPK12 (mitogen-activated protein kinase 12): 8.0% of control activity at 1.00uM; 7.0% of control activity at 10.00uM
- GSK3B (glycogen synthase kinase 3 beta): 15.0% of control activity at 1.00uM; 2.0% of control activity at 10.00uM
- HIPK3 (homeodomain interacting protein kinase 3): 4.0% of control activity at 10.00uM
- RPS6KA1 (ribosomal protein S6 kinase A1): 6.0% of control activity at 0.10uM; 1.0% of control activity at 1.00uM; 3.0% of control activity at 10.00uM
- MAPK1 (mitogen-activated protein kinase 1): 3.0% of control activity at 1.00uM; 2.0% of control activity at 10.00uM
- RPS6KA3 (ribosomal protein S6 kinase A3): 1.0% of control activity at 1.00uM; 1.0% of control activity at 10.00uM
- TLK1 (tousled like kinase 1): 3.0% of control activity at 10.00uM
- MAPKAPK5 (MAPK activated protein kinase 5): 14.0% of control activity at 1.00uM; 7.0% of control activity at 10.00uM
- SGK1 (serum/glucocorticoid regulated kinase 1): 14.0% of control activity at 0.10uM; 8.0% of control activity at 1.00uM; 8.0% of control activity at 10.00uM
- NUAK1 (NUAK family kinase 1): 7.0% of control activity at 1.00uM; 2.0% of control activity at 10.00uM
- MAPKAPK3 (MAPK activated protein kinase 3): 11.0% of control activity at 10.00uM
- AURKB (aurora kinase B): 5.0% of control activity at 1.00uM
- JAK2 (Janus kinase 2): 1.0% of control activity at 1.00uM; 3.0% of control activity at 10.00uM
- TEK (TEK receptor tyrosine kinase): 7.0% of control activity at 10.00uM
- PTK6 (protein tyrosine kinase 6): 4.0% of control activity at 10.00uM
- ERBB4 (erb-b2 receptor tyrosine kinase 4): 14.0% of control activity at 1.00uM; 13.0% of control activity at 10.00uM
- AKT1 (AKT serine/threonine kinase 1): 5.0% of control activity at 10.00uM
- ROCK2 (Rho associated coiled-coil containing protein kinase 2): 12.0% of control activity at 1.00uM
- MINK1 (misshapen like kinase 1): 3.0% of control activity at 1.00uM
- CHEK1 (checkpoint kinase 1): 1.0% of control activity at 0.10uM; 9.0% of control activity at 1.00uM; 7.0% of control activity at 10.00uM
- RPS6KA5 (ribosomal protein S6 kinase A5): 4.0% of control activity at 1.00uM; 1.0% of control activity at 10.00uM
- TAOK1 (TAO kinase 1): 5.0% of control activity at 10.00uM
- STK16 (serine/threonine kinase 16): 12.0% of control activity at 10.00uM
- OXSR1 (oxidative stress responsive kinase 1): 4.0% of control activity at 10.00uM
- IRAK4 (interleukin 1 receptor associated kinase 4): 2.0% of control activity at 1.00uM; 3.0% of control activity at 10.00uM
- BRSK2 (BR serine/threonine kinase 2): 9.0% of control activity at 0.10uM; 3.0% of control activity at 1.00uM; 3.0% of control activity at 10.00uM
- EPHA4 (EPH receptor A4): 7.0% of control activity at 10.00uM
- PRKAA2 (protein kinase AMP-activated catalytic subunit alpha 2): 4.0% of control activity at 1.00uM; 14.0% of control activity at 10.00uM
- IKBKB (inhibitor of nuclear factor kappa B kinase subunit beta): 9.0% of control activity at 1.00uM; 4.0% of control activity at 10.00uM
- MARK4 (microtubule affinity regulating kinase 4): 7.0% of control activity at 1.00uM; 9.0% of control activity at 10.00uM
- MAPK10 (mitogen-activated protein kinase 10): 3.0% of control activity at 1.00uM; 5.0% of control activity at 10.00uM
- PAK4 (p21 (RAC1) activated kinase 4): 6.0% of control activity at 1.00uM; 3.0% of control activity at 10.00uM
- PDK1 (pyruvate dehydrogenase kinase 1): 7.0% of control activity at 0.10uM; 3.0% of control activity at 1.00uM; 5.0% of control activity at 10.00uM
- MARK3 (microtubule affinity regulating kinase 3): 8.0% of control activity at 0.10uM; 5.0% of control activity at 1.00uM; 1.0% of control activity at 10.00uM
- HIPK2 (homeodomain interacting protein kinase 2): 4.0% of control activity at 1.00uM; 2.0% of control activity at 10.00uM
- CHEK2 (checkpoint kinase 2): 14.0% of control activity at 0.10uM; 4.0% of control activity at 1.00uM; 5.0% of control activity at 10.00uM
- MARK1 (microtubule affinity regulating kinase 1): 6.0% of control activity at 1.00uM
- HIPK1 (homeodomain interacting protein kinase 1): 7.0% of control activity at 10.00uM
- LCK (LCK proto-oncogene, Src family tyrosine kinase): 6.0% of control activity at 1.00uM; 10.0% of control activity at 10.00uM
- MAPK13 (mitogen-activated protein kinase 13): 11.0% of control activity at 10.00uM
- MKNK2 (MAPK interacting serine/threonine kinase 2): 6.0% of control activity at 0.10uM; 8.0% of control activity at 1.00uM
- RIPK2 (receptor interacting serine/threonine kinase 2): 4.0% of control activity at 1.00uM; 14.0% of control activity at 10.00uM
- MAPK8 (mitogen-activated protein kinase 8): 3.0% of control activity at 1.00uM; 1.0% of control activity at 10.00uM
- INSRR (insulin receptor related receptor): 2.0% of control activity at 10.00uM
- PAK6 (p21 (RAC1) activated kinase 6): 8.0% of control activity at 1.00uM; 1.0% of control activity at 10.00uM
- PRKCZ (protein kinase C zeta): 3.0% of control activity at 10.00uM
- EPHB2 (EPH receptor B2): 8.0% of control activity at 10.00uM
- MAPK15 (mitogen-activated protein kinase 15): 3.0% of control activity at 0.10uM; 1.0% of control activity at 1.00uM; 9.0% of control activity at 10.00uM
- AURKA (aurora kinase A): 0.0% of control activity at 1.00uM; 0.0% of control activity at 10.00uM
- PAK5 (p21 (RAC1) activated kinase 5): 5.0% of control activity at 1.00uM; 4.0% of control activity at 10.00uM
- MAPK9 (mitogen-activated protein kinase 9): 5.0% of control activity at 1.00uM; 2.0% of control activity at 10.00uM
- DYRK1A (dual specificity tyrosine phosphorylation regulated kinase 1A): 1.0% of control activity at 1.00uM; 0.0% of control activity at 10.00uM
- INSR (insulin receptor): 5.0% of control activity at 1.00uM; 1.0% of control activity at 10.00uM
- DAPK1 (death associated protein kinase 1): 6.0% of control activity at 1.00uM; 8.0% of control activity at 10.00uM
- CDK2 (cyclin dependent kinase 2): 1.0% of control activity at 1.00uM; 6.0% of control activity at 10.00uM
- STK33 (serine/threonine kinase 33): 6.0% of control activity at 10.00uM
- YES1 (YES proto-oncogene 1, Src family tyrosine kinase): 10.0% of control activity at 1.00uM; 6.0% of control activity at 10.00uM
- DYRK2 (dual specificity tyrosine phosphorylation regulated kinase 2): 1.0% of control activity at 1.00uM; 5.0% of control activity at 10.00uM
- SYK (spleen associated tyrosine kinase): 12.0% of control activity at 0.10uM; 5.0% of control activity at 1.00uM; 5.0% of control activity at 10.00uM
- SRC (SRC proto-oncogene, non-receptor tyrosine kinase): 6.0% of control activity at 1.00uM; 4.0% of control activity at 10.00uM
- MAP2K2 (mitogen-activated protein kinase kinase 2): 5.0% of control activity at 10.00uM
- NTRK1 (neurotrophic receptor tyrosine kinase 1): 6.0% of control activity at 1.00uM; 2.0% of control activity at 10.00uM
- PKN2 (protein kinase N2): 7.0% of control activity at 0.10uM; 6.0% of control activity at 1.00uM; 4.0% of control activity at 10.00uM
- RPS6KB1 (ribosomal protein S6 kinase B1): 9.0% of control activity at 1.00uM; 3.0% of control activity at 10.00uM
- STK3 (serine/threonine kinase 3): 4.0% of control activity at 0.10uM; 2.0% of control activity at 1.00uM; 14.0% of control activity at 10.00uM
- CAMKK2 (calcium/calmodulin dependent protein kinase kinase 2): 5.0% of control activity at 10.00uM
- STK11 (serine/threonine kinase 11): 11.0% of control activity at 1.00uM; 11.0% of control activity at 10.00uM
- FLT1 (fms related receptor tyrosine kinase 1): 8.0% of control activity at 0.10uM; 6.0% of control activity at 1.00uM; 2.0% of control activity at 10.00uM
- IRAK1 (interleukin 1 receptor associated kinase 1): 2.0% of control activity at 10.00uM
- MAPK3 (mitogen-activated protein kinase 3): 8.0% of control activity at 1.00uM; 14.0% of control activity at 10.00uM
- MAP3K7 (mitogen-activated protein kinase kinase kinase 7): 4.0% of control activity at 1.00uM; 3.0% of control activity at 10.00uM

Compound: K252a
